Bowen-Conradi syndrome
Homo sapiens, Enrichr library Jensen DISEASES

Set type: genes associated with a disease
Resource: http://diseases.jensenlab.org/

Genes (15):
18S, CUL4B, DKC1, EIF4A3, LARP7, MCM4, NDUFAB1, NOP14, NSD1, RPS18, RPS19, RRP8, RSL1D1, UTP14A, UTP4
